Organism: Sus scrofa
Source: Gene Ontology annotations
Aspect: biological process
Evidence codes: IBA biological aspect of ancestor; IEA electronic annotation; ISS sequence or structural similarity

Genes annotated directly (6):
- ATP2B1 (ATPase plasma membrane Ca2+ transporting 1): involved in, ISS
- PTH (parathyroid hormone): involved in, IEA; IBA
- CASR (calcium sensing receptor): involved in, IEA; ISS; IBA
- CCL3L1 (chemokine (C-C motif) ligand 3-like 1): involved in, ISS
- PLN (phospholamban): involved in, ISS; IEA
- VAPB (VAMP associated protein B and C): involved in, IEA; ISS

Genes annotated directly: involved in, IEA (27):
ATP1B1, ATP2B4, CALB2, CASQ2, CCR1, CD40, DRD3, DRD4, EDNRA, GCM2, HTR2A, HTR2B, HTR2C, NPPC, PKHD1, RMDN3, RYR1, RYR2, RYR3, SLC10A7, SPPL2C, STC1, STOML2, TNFRSF11A, TPCN2,
TRPA1, VPS54

Genes annotated directly: involved in, IBA; IEA (8):
ATP13A2, ATP2A2, ATP2C1, EDN1, SLC8A3, STC2, STIM2, TMEM203

Genes annotated directly: involved in, IBA (20):
- ATP13A1 (ATPase 13A1)
- ATP13A3 (ATPase 13A3)
- ATP13A4 (ATPase 13A4)
- ATP13A5 (ATPase 13A5)
- ATP2A3 (ATPase sarcoplasmic/endoplasmic reticulum Ca2+ transporting 3)
- ATP2C2 (ATPase secretory pathway Ca2+ transporting 2)
- CHERP
- DHRS7C (dehydrogenase/reductase 7C)
- DMPK (DM1 protein kinase)
- EDN2 (endothelin 2)
- EDN3 (endothelin 3)
- SLC24A1 (solute carrier family 24 member 1)
- SLC24A2 (solute carrier family 24 member 2)
- SLC24A3 (solute carrier family 24 member 3)
- SLC24A4 (solute carrier family 24 member 4)
- SLC24A5 (solute carrier family 24 member 5)
- SLC8A1 (solute carrier family 8 member A1)
- SLC8A2 (solute carrier family 8 member A2)
- SLC8B1 (solute carrier family 8 member B1)
- STIM1 (stromal interaction molecule 1)

Further genes annotated to more specific terms (61):
A0A8W4FG92, AFG3L2, ASPH, ATP2B2, ATP2B3, BAK1, BOK, C19orf12, CACNA1A, CAV1, CAV2, CAV3, CCDC47, CLCC1, CNR1, CRSP-2, CRSP3, DMTN, F1S983, F1SUY7, F2, FATE1, GRID2IP, HCRTR1, HCRTR2,
HERPUD1, HRC, ITPR1, KCNH1, KCNK16, LETM1, LOC396563, MAIP1, MCU, MCUB, MCUR1, MICU2, MICU3, PACS2, PDZD8, PML, RAP1GDS1, SELENOK, SLC25A23, SLC35G1, SMDT1, SV2B, TGM2, TMCO1, TMEM165,
TMEM178A, TRPC1, TRPC3, TRPC4, TRPC5, TRPC6, TRPC7, TSPOAP1, TUNAR, WFS1, WNT5A

GO term: intracellular calcium ion homeostasis
A homeostatic process involved in the maintenance of a steady state level of calcium ions within a cell.
Identifier: GO:0006874
Synonyms: cellular calcium ion homeostasis
Parent terms: is a intracellular monoatomic cation homeostasis; is a calcium ion homeostasis
Child terms with annotated genes: Golgi calcium ion homeostasis (1); endoplasmic reticulum calcium ion homeostasis (14); regulation of cytosolic calcium ion concentration (38); mitochondrial calcium ion homeostasis (18)
